Disease: Liposarcoma, Dedifferentiated
Species: Homo sapiens
Database: DisGeNET, curated associations
UMLS: C0205824
Class: Neoplastic Process

Associated genes (6):
- CDK4 (cyclin dependent kinase 4): score 0.60; CTD, ORPHANET; 2 papers
- MDM2 (MDM2 proto-oncogene): score 0.40; ORPHANET; 0 papers
- HMGA2 (high mobility group AT-hook 2): score 0.35; ORPHANET; 0 papers
- FASN (fatty acid synthase): score 0.30; CTD; 1 papers
- NF1 (neurofibromin 1): score 0.30; CTD; 1 papers
- YEATS4 (YEATS domain containing 4): score 0.30; CTD; 1 papers
